# pyrimidine nucleoside biosynthetic process

Organism: Homo sapiens
Source: Gene Ontology annotations
Aspect: biological process
Evidence codes: IEA electronic annotation

The chemical reactions and pathways resulting in the formation of one of a family of organic molecules consisting of a pyrimidine base covalently bonded to a sugar ribose (a ribonucleoside) or deoxyribose (a deoxyribonucleoside).

Genes annotated directly (1):
- CAD (carbamoyl-phosphate synthetase 2, aspartate transcarbamylase, and dihydroorotase): involved in, IEA

Further genes annotated to more specific terms (6):
- DHFR2 (dihydrofolate reductase 2)
- TK1 (thymidine kinase 1)
- CDA (cytidine deaminase)
- DTYMK (deoxythymidylate kinase)
- TK2 (thymidine kinase 2)
- UCKL1 (uridine-cytidine kinase 1 like 1)

Identifier: GO:0046134
Synonyms: pyrimidine nucleoside anabolism; pyrimidine nucleoside biosynthesis; pyrimidine nucleoside formation; pyrimidine nucleoside synthesis
Parent terms: is a pyrimidine nucleoside metabolic process; is a nucleoside biosynthetic process; is a pyrimidine-containing compound biosynthetic process
Child terms with annotated genes: pyrimidine nucleoside salvage (2); pyrimidine deoxyribonucleoside biosynthetic process (3); pyrimidine ribonucleoside biosynthetic process (1)
